ATP5E
Homo sapiens, miEAA, miRTarBase mature

microRNAs (9):
- hsa-miR-1-3p
- hsa-miR-613
- hsa-miR-615-3p
- hsa-miR-206
- hsa-miR-4524b-3p
- hsa-miR-4446-5p
- hsa-miR-1290
- hsa-miR-99a-5p
- hsa-miR-3181
